Organism: Homo sapiens
Source: Harmonizome dataset JASPAR Predicted Human Transcription Factor Targets 2025
Set type: transcription factor
Association: target gene-transcription factor associations predicted using known transcription factor binding site motifs
Measurement: association by computational motif search

Genes (2500):
LCN6, H4C15, H3C7, GLRX3, KRTAP5-1, USP9Y, KRTAP5-2, PRR20E, KRTAP5-7, CD164L2, FMNL3, CDKN1C, LMNB2, CPNE2, SLC34A1, KRTAP5-4, RORA, ZNF77, CBFA2T3, FZR1, CCDC85C, PRKCSH, NLRP3, PLA2R1, SLC39A13-AS1,
MRPL41, MYL11, H3C13, ELOF1, PROC, PRPH2, DNPEP, ARL17B, GTPBP6, SBK1, SMIM10L2B, SLC25A6, RNASEH1, TNNI3, LTBP3, FBXL15, PNMA6F, LILRA6, AURKAIP1, SH2D3C, MAP3K6, RRAD, RGPD3, MUSK, LOC102724428,
TXN2, GDNF, SYCP2, FCN3, RAPSN, UBE2Z, KNCN, CHEK2, MYOG, POLR1A, CAVIN1, GPHRA, ASTL, NUDT19, SPAG8, PGAP1, ENKUR, TMEM200B, SIGIRR, CAPN15, GPRIN1, MPPE1, TTC9B, TBC1D10B, COG1,
SHB, KCNMB3, ANKRD10, MORN4, SRRM5, KIF1C-AS1, RRM2, IL3RA, GRIN2C, PCDHGA8, LLGL1, TPGS1, TSPAN31, MAP4K2, GJD3, AKAP17A, CANX, BEAN1, SH3RF3, CHRNE, HRH3, FAM217B, TMEM275, IQCN, SPOPL,
MISP, SLC7A4, ZFTRAF1, PPAN-P2RY11, CDH9, DIP2B, PIGU, SEPTIN2, PRDX1, LRP12, CHAMP1, CCDC88C, PAXX, KRTAP5-11, ANXA4, DENND6B, TVP23C-CDRT4, SLC25A23, PLPP4, PTK7, SYT12, CPOX, COL4A3, TIGD6, SPATA2L,
LRRN2, COL4A4, ZNF605, CHFR, SLIT3, LCN10, ZNF362, CREB3L4, NUDT16, ATP13A5, SEPTIN11, IGSF9B, GCHFR, ASMTL, PHOSPHO1, SDSL, GJC2, C1QTNF8, TEX53, ERICH1, SMPD3, ISYNA1, LHFPL3, NKX2-1, ZKSCAN2,
CAPN5, YJEFN3, KIF13A, RBFOX3, LRP5, NTNG2, N4BP2L1, BSND, CD248, RRP36, TMEM233, KLRD1, FZD9, RITA1, CARHSP1, KRT4, CNOT1, BEND2, FXYD6-FXYD2, GRAPL, CSH1, UROC1, ARL8A, APOC2, MSANTD1,
ELANE, ARHGAP39, ZBTB32, TMEM276-ZFTRAF1, NTSR1, MPZ, SPOCK3, SMIM1, NAPSA, PRMT6, MTRES1, FLYWCH2, UBR7, KCNH3, CFAP97D1, PPP2R2A, DCBLD1, ZNF607, YARS2, PABPN1L, NDEL1, ACOXL, FOLR2, BICD2, TMEM38B,
GNB3, GLRX, LYSMD4, SOX21, GLS2, VPS72, BBS9, CSH2, SULT1C4, GPRIN2, KCNH8, MPP3, WHRN, ABTB3, TMPRSS4, PEX16, TRADD, ANAPC1, CCKBR, GET3, SUSD2, ZXDA, ESPN, ZNF79, FAM90A26,
AIFM2, FAM174C, GSAP, RHBDL1, EVPLL, CYP4F11, SEC14L3, HDGFL2, CNRIP1, CYBA, RAB5IF, MIB1, MAPK10, DUSP13B, KLK6, SMIM29, H2AC11, TLCD1, DDN, CHAD, ORM1, UBE2L3, TBX20, RPLP0, SLC25A37,
RGPD1, PRPF31, THUMPD1, CCDC74B, OSR2, MSN, KRT72, RAB6A, PLEKHJ1, PHGDH, SETX, GPX2, PYGM, DGAT2, PLEKHH2, JPH1, GPR62, IMMT, EGFL7, CCDC92B, FAM167B, RAPGEF1, PCDHA6, IL12A, CORIN,
ACSS1, CSNK2A2, MORN1, EEF1AKMT4-ECE2, EXOC3L4, RCAN2, PVALEF, SORCS2, RP9, SQLE, NOG, SLC43A1, CHST8, SLC18A3, RBAK-RBAKDN, IL20RA, DDTL, H1-10, MRGPRF, PXMP2, PLXNB1, ABHD14A-ACY1, ESPNL, ISM1, PLEKHA6,
MLXIPL, DLGAP1, DGKZ, NEXN, FBXW4, APBB3, SLC35A4, NCBP3, WNT10A, CIB1, EIF4EBP1, STARD5, ZSCAN21, TBC1D10C, TOR1A, PIGZ, CDH17, UBE2G1, POLD4, KCNMB1, COL11A2, FSTL4, DNM1, CA2, TNFRSF14,
PXDN, LIMS2, SPG7, ANKRD11, DUSP2, PRICKLE2, IRX6, CHST15, TTC7B, RNF227, ADA, PPP1R9B, SLC16A3, WASHC2C, CLN3, NEURL2, IMPDH1, CCNE2, ADAMTSL2, C1QTNF4, DBH, PSTPIP2, MRPL12, SLC25A42, SEC22C,
NPHS2, TMEM86B, NPTXR, MYCBP, RGS19, OPRL1, FSCN2, FAM246A, MTARC1, PTGES2, FGFR3, ABLIM2, PPM1H, TAC4, SPATC1L, ANKRD13C, SYT15B, LGALS3, RAB19, ZNF687, RHPN2, PPIL2, SSX7, CD163L1, MRPL40,
ZNF212, DEDD2, CPNE9, ZNF138, HOOK3, NAE1, KIAA1755, ECEL1, UBB, MBLAC1, MRTFB, NRBP2, AKAP14, SLC7A9, GPR155, KCTD7, PRG2, FIRRM, PLA2G4C, CNN1, LARGE2, SETD4, MOSPD3, PTPRA, SDHAF1,
SLC68A1, CCZ1B, SBF1, CDCA8, AIRIM, ETF1, IBA57, SLC16A8, LUC7L, PHLDA3, ZNF469, GNPTAB, CASKIN1, P4HA2, GNG14, ASB16, KLC3, SPMAP1, IFT22, TIGD7, CACNA1E, H2BK1, XXYLT1, MEGF6, ESCO1,
SNAP47, SLC25A2, UAP1L1, PLEKHG2, USP51, PDE6B, CAMKV, SESN1, CEP57L1, ATP6V0A1, AQP7, GINS4, AIF1L, CRTAC1, FRAT2, CCDC97, CRAT, SPSB3, CLEC2L, ASPDH, JOSD2, LEP, ANK1, BGLAP, SLURP2,
PPP2R3B, PTPN18, TF, SGK3, THEM6, CD1B, RC3H2, RAB43, SNX19, TUBA3C, ABCB8, PLIN4, PROP1, OR56A4, ITGA5, RAET1E, MVP, WNK2, FEV, CHGA, ITIH1, ANXA8L1, ZNF157, EPHX1, CPSF2,
VPS26B, MRLN, FUT7, SH3D19, SLC38A3, LCE2A, SLC5A2, BTG3, SNAPC5, SSC5D, ZAP70, PGGT1B, TIPE3, ERMAP, SAXO3, DBX2, TOLLIP, SLC26A8, MYO1D, EOGT, CENPVL3, GNG3, MED24, SIPA1L3, DTX2,
UGT1A5, RAB33A, ARL6IP4, ANAPC4, CHRFAM7A, ATP2B4, FOXH1, PPP1R16A, PDZK1IP1, POLGARF, SBK3, HAND1, CYP46A1, FTCD, DGKG, COL2A1, NES, NFKB2, STX2, SMAD6, TDRD5, PYDC1, LINC02762, CCL21, PGLS,
GMNN, SERTAD4, RPL28, REXO2, PTCD1, HES2, GID4, ATPAF2, TLX1, HNRNPUL2, BPHL, KRT78, VPS37D, RAB25, XPO1, NANOS2, ING3, CTRB1, GH2, PHRF1, CLEC4F, RBMY1D, CRY1, DALRD3, GALNTL6,
CTSE, FBXW9, FAM76A, GPR156, DNAJC14, NEFL, EIF3K, MAP4K1, DNAAF2, PTCD3, TAGLN2, SRRM2, LEFTY1, BAG2, COL26A1, DECR2, TBX22, HIP1, GABRQ, HNRNPU, HAUS2, LRRC57, FAHD1, TAC3, LILRB2,
SH2D6, SLC19A1, PIK3C2B, CDK2AP2, BUB3, NPFFR2, TBCC, KPNA4, SERF2, ZIC5, PAQR5, WDR18, ISG20, PTH1R, CORO1A, INAFM1, PSME4, DNAJB1, RNF7, ZNF680, KRT74, PGCKA1, INHBB, KLK14, ASCL5,
TBX10, KRTAP17-1, CDPF1, APOBR, ADIRF, ARF3, PTPRN2, NINJ1, TXNDC5, GPNMB, FIGNL2, CAPN10, SALL4, TRAM1, NT5C1B-RDH14, STON1-GTF2A1L, IMPA2, CADPS, EPHA6, TTYH2, CSF3, HSPA12A, CPT1A, PEDS1, CDC42EP2,
SLCO1B1, BTNL9, PCBP4, GFER, CHADL, ATL2, ZWINT, NXPH4, NPB, CACNG3, TMEM41A, DLG5, RNF121, WDR31, HAL, TFRC, PHLDA1, SLC4A2, ZDHHC17, PHTF1, TMEM271, RAD54L2, IFITM10, IP6K2, CNIH2,
IL4R, SLC25A43, RRAGC, MAGIX, IL11RA, ELL3, NKX3-1, ARPC5L, RPL35, CNPPD1, IL17REL, ZNF385A, TRABD, ZNF384, RNASEH2A, UNC93B1, PRSS33, KCTD12, SHISA9, S100A14, CORO2A, TLCD4-RWDD3, PPP2R2C, AGMAT, NPPC,
NFIL3, CHST1, NEUROG1, MMP28, PPARA, ITGA11, PAQR7, ZNF556, C1QTNF1, HAUS1, ATP5F1A, SLC6A3, CERS1, PIAS3, OR2V2, MFNG, BTK, RPL36A, NPIPA6, RLBP1, LGALS9C, PTCHD1, ALPK3, KCNMB4, HTR7,
NPRL2, ACTL10, KCNB1, ZMYND19, SHE, FBXO7, HTATSF1, RBM24, ZDHHC11, CDHR2, SCAMP5, NELFA, MEIOC, CPNE1, SEMA3D, PCYT2, BCAS1, ITGAE, KCNK7, WNT2, GUSB, SORD, WASHC2A, ACE, NCAPD3,
CMTM2, NUDT11, LMTK1, MACROD1, SYNDIG1L, NPFF, MRPL51, KANSL1, PEX10, FGF18, CYP27C1, CXCL6, VAMP5, MED12, S100A5, SEPTIN1, ASAP1, PGGHG, GDPD5, LSP1, TMC6, ANPEP, RASGEF1A, ZNF486, MMD2,
DOCK7, DNER, FBXL13, IGDCC3, SERTAD3, TAMALIN, ICA1, TRAPPC5, MINDY4, DLGAP2, STAB1, ADAM11, KIF21B, SBNO2, PRSS3, PITPNB, MYCBP2, CIDEA, SLC9A7, LZTS1, MEF2A, DEAF1, ANKRD6, ZNF763, HNF1A,
RNF149, EMC3, GBE1, CCNP, LRRC10, THAP10, STK39, ZNF746, ANKRD27, IL16, KAT2A, ZNF148, NSD2, LIN9, PURA, IL4I1, KRTAP7-1, ZNF232, MELTF, PLEKHG4B, KRT79, OTUD7A, SLC2A6, GRPEL1, CALCR,
DPYSL2, PNMA2, KDM5B, DPF3, NCCRP1, IRF5, TMEM238, CD7, METTL26, ADORA2B, DLK1, SLC27A6, CLCF1, DDX60, SCGB1C2, PSTPIP1, TMEM134, ZNF609, KRTAP19-1, GRM2, CT45A8, SH3RF1, STK4, GKN1, RPL15,
LRRC20, TBXA2R, KLF1, TSPY10, TSPAN9, ZSCAN2, PRR19, TTLL13, DSG2, SSX2, RPL13A, TNS2, SNX21, MYBL2, SNTB2, TRAPPC10, SIX2, IGFLR1, MED16, TCAP, MMACHC, HSPB9, NPY4R2, TRAPPC6A, CLTB,
NIBAN2, PUS1, ACOT4, PRKRIP1, HIPK4, ZNF12, BRK1, DDX54, METTL5, FAM234A, SLC26A11, HROB, SSX4B, MICU3, CHLSN, ADIPOR2, SLC39A4, INHBA, MANF, RTN4, YIF1B, CBFA2T2, STAT2, SSX1, NCK1,
PLBD1, MGST3, HEMK1, CHD9, OR7E24, EPN3, HOOK2, ECSIT, INAVA, VHL, EPDR1, ANO9, LEPROTL1, SPATA31E1, FUZ, SRD5A1, NSUN2, ZNF48, KIFC2, MLKL, MAPK14, USP44, HES7, WFDC2, KRTAP9-3,
GSTM4, PPM1N, ZNF446, DOP1B, CCDC9, MYL7, PTPRS, CD52, DPH7, SCGB1D1, ATP6AP1, MT4, EIF1, CKMT2, CDK1, MBD3L3, KISS1R, STMN2, NR1I2, ABCC4, BCL2L10, ARR3, C1QL1, TPK1, ACTL7B,
CCDC42, PDE4C, PCBP1, FRRS1, INSC, COLEC12, XAF1, SPAG4, KIR3DL2, KIR2DL3, RD3, LRRC72, GPR75-ASB3, GPR75, CEACAM5, IGFALS, TRMT6, TRIP12, CD59, ATP10A, MYL10, ZNF587B, PKMYT1, ZMYM3, DGLUCY,
RNF125, NEURL3, STAC3, PDLIM7, PCP2, TCF20, NOTCH3, NR0B2, PLAAT2, MCM7, DMPK, RNASE1, KHDC3L, NWD1, TMEM132A, BEST4, ALK, ZNF404, FNIP1, TSPAN15, SCRN2, ATP6V0A2, FANCG, UXT, TIGD3,
NOP2, DCAKD, EDDM3B, COX8A, GALP, FBXO43, SLC25A14, CRTC3, SACK1E, THRSP, WNT7B, LZTS2, MEOX2, CREM, SIAH1, CPA4, TMEM132C, KCTD9, FAM180B, TEX29, NDUFAF1, GPIHBP1, LTBR, DAND5, CPEB3,
SLC25A47, GOT1L1, GNPDA1, LRRC23, CD33, CTAG1A, ABCB9, ITGB4, RASL11B, FFAR2, SEPTIN6, USP32, GRIK1, PROB1, ADCK5, RO60, CYP1A1, BLOC1S3, HHEX, SLC6A4, AQP6, QRICH2, PRKACG, LEFTY2, HHIP,
CDC42SE1, SIAH3, PRPF19, IPO4, FLII, ZNF551, MZT2A, MAP3K7CL, ZDHHC21, DIPK1B, CLPP, LIM2, FDFT1, PEAK1, CHRND, XPO6, SELENOW, TLCD2, LRATD2, ATIC, CNPY3, EFR3B, NMRAL1, ZNF627, RAB40B,
VSIG2, ZIM3, ISL1, TAFAZZIN, RPH3A, ZNF350, SAP25, ATP5PF, PRIMA1, MARCHF8, NLRP11, TMEM161A, SLC33A2, TELO2, XIRP1, TENM2, SVBP, SSBP2, INMT, EXOSC6, CMTM5, ABHD11, ZNF518B, FGD1, ZNF738,
FAM9B, MCUB, PDLIM3, UBE2I, GSTO2, TINCR, BARX1, AXDND1, ABHD3, ZDHHC22, SLC52A3, FAAP20, CLSPN, SOX11, PNOC, SEC14L2, GRIK5, TTC9C, INAFM2, CHIT1, CPNE5, NEIL2, BECN2, TMSB15C, ANKRD12,
ESRRA, WIPF1, ZBTB38, TNFRSF1A, GALNS, TRIM54, FBXO36, SIRT7, PLEKHH1, SOAT2, IL1B, PRTN3, SYT17, RPS23, GRID1, GNA12, PXMP4, C1QC, SEZ6, BIK, SLC41A1, GFAP, MAN2B2, NRBP1, USH1C,
SACK1G, ANO1, PRKACB, ZNF593, TUBA1B, SAFB, CBX7, ANKRD60, ARRDC1, CERCAM, LASP1NB, TTC7A, RNASE13, SPPL2B, LSM7, ANAPC7, DENND1A, CD276, MIER3, PRSS57, STRIP2, ACAN, HOOK1, ASAH2B, ARID5A,
CYSRT1, ZBTB7C, SIPA1, SLC25A40, CCT3, NDUFB7, ANKRD33, WDR86, TRIM26, CHAC1, EML5, ZXDC, MEI1, FOS, TWSG1, RNF6, SRC, C1QTNF5, GFOD1, BLK, MTMR9, NLRP4, ABCA13, SLC13A2, GATD3,
RAC2, ATP5MK, OAT, GBGT1, COL24A1, SVIL, ZNF346, UIMC1, NOL10, APOB, LSM12, CGB7, FBXO10, TKT, ABL1, CDH23, SLC10A1, IFT172, FXYD3, PVALB, HIC2, GCN1, LGALS1, TSKU, SAMD4B,
GMFG, SCN4B, USP9X, SLC30A5, UFSP1, MOB2, ARTN, GH1, WDR4, NDUFV3, TRIM52, CD93, PSMC3, CHRNA1, AGRP, ZNF771, MED10, ATL3, PCOLCE, OLFM2, HOXA4, USP48, PLAAT5, FOXL1, COPS3,
HACD1, ACP5, LTC4S, MYBPC2, MIURF, GLYAT, PLPPR2, ZNF91, NONO, NHEJ1, CTDSPL, SGPP2, ACSF3, NYAP1, HM13, RANBP1, SLC9D1, CCNI, TRMT1L, PLIN5, SFRP5, CLIC3, ZNF439, THEMIS2, KDR,
HAGH, SLC22A23, CACNA1F, PROS1, ARL13B, PIK3R4, JAK3, XRN2, TMEM184A, BATF3, DACH2, RTP4, DMAP1, FGF6, LYPD8, GGT6, ZNF575, ARL4C, RNF41, CARD19, ZFAND4, CLDN19, CLDND2, LNC-LBCS, EIF2AK4,
TRAIP, TOGARAM2, ZFP30, LRIG3, PCGF6, SPESP1, GPR137, KLHDC7B, VSTM4, GRAMD1C, CFB, HSPA4, HMX3, RBX1, RPS29, AACS, CDK19, TEF, YDJC, CD58, AMER1, GCFC2, PPFIA3, ARSL, AHNAK,
NRBF2, TCF19, CCHCR1, RMI2, CARD16, HABP4, ACSM5, SLC75A1, CYP4F2, PPIL6, ATP5MF, ATP5MF-PTCD1, CENPVL2, EEF1AKMT2, PANK1, KIAA1549L, BORCS8, HAPLN3, FA2H, CTNS, NNMT, CILP2, ESYT3, P3R3URF, LNCEGFL7OS,
C2CD4D, MRPS25, SLC16A11, CD177, SLC16A14, QRICH1, EHD2, B4GALNT3, NR3C2, GPS1, SHISA6, SIGLEC16, MROH2A, FAM53C, LIPT2, STOML1, PML, DPEP2, ADGRG4, CEP295NL, CGB8, FAM3D, HOXC10, CLMP, RHOD,
VPS9D1, ANXA3, TLCD4, ABHD14B, FAM90A23, FAM90A7, FAM90A12, FAM90A22, LYPD6, NOXO1, TMEM163, TBC1D26, ESRRB, SEC61G, OSGIN1, CTNNBL1, SCG3, NBPF10, ZFP57, SPATA2, SEMA3G, ZNF586, TP53, NBPF1, BMP8B,
UBXN6, VAV2, DELE1, ARHGAP21, MOGAT3, ZFP41, RBM15, KRTAP11-1, XPO5, MTFMT, GPR148, SPMIP8, DNAJB2, URB1, ARHGAP30, PRSS22, FBXO30, RNF167, FOXI1, STK16, GLB1L, SAXO6, PANX2, MRPL33, RET,
AGK, MCL1, ARK2N, NOL6, CCSAP, MSL3, ARHGAP28, TMEM130, RNF144A, TDRD10, UCMA, CALML6, NGEF, RYK, SNX29, AMZ1, CCDC182, HSD3B7, RPL22, LDHD, PRLH, COX6B1, ATP8A1, MAD1L1, MTHFSD,
GPR137C, RAX, TMA16, DSN1, RARRES2, RBPMS2, PPP1CA, POC1B-GALNT4, SLC44A1, HUWE1, COX14, SETD1A, DDX56, TMEM174, FABP1, MID1IP1, NXPH3, CRKL, LMX1B, PHACTR2, FOXL2NB, FOXL2, RESF1, STKLD1, CC2D1A,
SNAPC2, ZNF500, SAMHD1, PBX4, ZNF136, SMURF2, JUN, RCCD1, GPR151, PRX, PDZD2, EFNB3, FAM20A, SMIM46, CEP43, COG8, RIMS2, GPBAR1, LENEP, POLE, ALPP, GDPGP1, TLN2, BCAR1, ADGRA2,
EMP2, SREBF1, ACOT2, PEX39, AHCTF1, SMPD2, HS3ST5, CORO6, CBY1, SYSRN, ZNF804B, RFTN1, TOP6BL, MDGA2, PRR18, EZH2, LAMA4, SAA2, VARS1, CBX8, ANK3, STX1A, CD5, PRELID3A, RPP25,
HHATL, MPO, TRPM1, TOMM34, KCNJ12, ALDH3B1, ZSCAN26, DNASE1L2, CALN1, FGFR1, DCLK3, KRT86, M1AP, ANTKMT, SLC9A3, LOC102724560, CYP3A5, GATAD1, LRRC45, TTLL11, CHRM4, SUCLG2, USP19, FAM171A2, SP9,
ATP2C2, FBXO21, NUDT8, MADCAM1, GPR139, RIN3, TMEM59, MTFP1, PTK6, LXN, RPL36A-HNRNPH2, SFT2D2, ORM2, OR52B6, ACOT1, DNAJC25-GNG10, ZNF761, AGRN, FLNA, IPO5, DDX52, DNASE1L1, FZD7, FAM204A, ADGRD2,
TRPV4, NUP153, BDKRB2, CACNA1B, SRRM1, PTPDC1, ENOX1, FAM171B, FCMR, PPM1E, ANKRD2, ZHX2, RASSF10, CEACAM19, TAS2R14, WDR53, FOXE3, ZNF543, EFEMP2, ATRAID, ZGPAT, THAP7, GLIS2, CIMAP3, WDR33,
MATK, OR5AU1, CASP6, COPZ2, ADAMTS7, NANOS1, CSHL1, FAM187A, COIL, CCDC92, KCNC2, PRKCQ, SLC1A2, ZNF778, RUFY4, CACNB1, STRC, MMD, SPMIP4, PHKG1, CERS6, MBLAC2, MYBPH, DNAJC16, KRT6B,
KRT6C, TCL1A, PLEKHA7, NTMT1, SLC25A29, P2RY4, EREG, SECISBP2L, ASCC2, VAV3, CCNA1, FAM120A, SHKBP1, RSKR, RSPO3, CYP26A1, ZBTB34, MESP2, OTUD7B, NRG3, BMP8A, ECD, LCNL1, IGF2BP3, CTNND1,
BTBD18, ABO, PYM1, SHANK1, PSMB1, FUT2, STK25, ATRX, BRD9, TRIP13, DHX8, TMEM215, BUB1B-PAK6, CCDC187, RPS6KA4, DNAJC5, WDR37, ACYP2, NKAP, ZNF792, PLD5, RBM12, LGALS7B, TAS1R3, ASB6,
NARS1, RTL8B, ABHD15, C2CD4B, KIF3C, NACC1, ESAM, NUBP2, PIANP, SNX4, TTBK1, GDF5, USF2, IVNS1ABP, FCRLA, DUS1L, FAM110A, CYP20A1, ZNF517, LIN7A, COL21A1, KCNJ3, NANS, ACAA2, C8G,
MOXD1, ITPR1, SORCS1, FOXB2, THOP1, DPY19L2, RFNG, NFKBIA, CYB561D2, ELAVL1, F5, TSSK1B, ADAM12, TRIB1, ZNF121, NUP62, SLC22A11, CEP131, SNF8, TOR1AIP2, TEX38, LIX1L, SLC38A1, SFMBT1, TMIGD2,
TMEM68, PLCB2, SNTA1, HS3ST6, COMMD3-BMI1, PRRG3, IKZF2, SERGEF, SHOC1, TBX6, GDF7, PAOX, CERS3, SEMA5A, WFDC8, BRME1, TBC1D9, GGT1, GOLGA8M, ECE1, RBM25, IDH2, DNMT3A, SUMO2, TET3,
MOGS, PKD1, IRF9, PMEPA1, AK8, LRRFIP1, NPM2, ZNF736, LAMA5, GBX2, HESX1, APPL1, ATL1, NRIP1, MMP1, GNS, TBC1D30, PTPRN, YBX2, TMEM220, BTBD6, ARMC5, SERPINE2, BCL11A, G3BP1,
LGR5, CELSR3, NOC4L, CD300LF, BCL11B, CCM2, NCALD, TMEM200C, TRIO, SOWAHD, BRICD5, WEE1, KRIT1, TENM4, NPAS1, MRGPRE, ZSCAN5C, LPCAT1, PCDH7, GGT5, EML4, CHRDL2, UNC79, COL23A1, BTBD7,
ADGRG3, SCAI, JRK, ABCB10, IKZF1, HES5, ARFRP1, DRC7, ARHGEF17, DIRAS1, PYCR2, ABHD17B, WNT10B, MTCL1, UGT8, POLR1F, SLC12A4, UNC5A, GTSE1, NCKAP1, SLC6A8, DGCR2, ZNF496, FXYD2, HMGA1,
BARHL1, IRS1, ARHGAP20, PPP1R15B, NPC2, AP4M1, HERC3, ARF5, VSTM2L, IPO13, PNMA6A, INTS2, DDX28, EEF1D, TBC1D4, RIPOR3, ING4, PRDM8, RNF157, PABPC1, FGF4, CDK3, BLCAP, ETHE1, ROGDI,
TRPV3, ZNF641, CDC25B, CENPB, HMGB3, MNMIP1, NR1D1, TNNI2, GAL3ST3, MUC5B, NTAN1, HTRA2, DOCK10, BMP2K, TMEM40, SFXN4, CDK5R2, RAP1GDS1, NALF2, ACTR8, SLC30A8, DCTN2, EEIG1, ANKRD36, ANKRD63,
KRTAP2-3, TMED3, FAHD2A, KRTAP21-2, RUVBL2, KRTAP21-1, GPRC5A, SSX5, SSX3, PIK3R6, CD37, NME2, MAP1LC3A, OCM, SLFN13, RUFY1, RRP1B, ZSCAN5B, ASMT, TNNC2, GHDC, DDX27, SMARCD1, RHBDD3, EWSR1,
CAPN1, RECK, ITCH, HIGD1B, ATP5MC1, MEIKIN, BAIAP3, UNC80, SMN1, CLEC18A, WNT3, WNT9B, HPD, PPP6R3, PAPLN, L3MBTL1, ENTREP3, RNF175, SET, RPN2, INKA1, PLXNA3, ARL11, ZDHHC4, POM121,
PODXL, PLP2, NFS1, SPTLC2, BRSK1, ARIH2, DEFB103A, JMJD6, ZNF730, SNX22, NR2E3, ZNF267, GPR32, PCK2, MYH16, PTDSS2, USP7, VPS25, SPDYE8, MEIOB, MCM5, SSTR4, KIAA0319L, TFF2, CIROZ,
PPP1R17, SDF2L1, FAM170A, LEO1, ZNF534, PIKFYVE, CYP7A1, WDR43, FAM186B, FAM246C, FAM246B, HAS3, NDST1, CRABP2, ALKBH2, PIH1D1, OTUB2, PGAP3, TAF8, WASL-DT, KIFC1, EIF4B, RAB26, STXBP1, FASN,
SLC16A5, GPR160, ORAI1, SCO2, SPNS3, SZT2, MED8, SLC44A4, UFC1, NOP58, CDC42EP1, ANKRD65, ZNF626, ATCAY, RSPH9, MAP3K5, ARHGAP45, LDHA, TRIM49D2, MILR1, IRGQ, CLEC18C, ZNF418, AHRR, TMEM191C,
ZIM2, PEG3, MAPRE1, BHLHE23, MCOLN3, SNX13, DYNLT2B, PHTF2, RUFY2, SCYGR1, WBP4, ANGPT1, MCIDAS, WIPI2, FBXL2, SPTBN5, VMO1, LRRC14, RECQL4, KIN, ATP5F1C, ZNRF4, ERVW-1, CORO7-PAM16, KRTAP9-8,
HSCB, COL1A2, NOB1, GK, ERVFRD-1, KIAA2013, ARMCX5-GPRASP2, CDK11A, GCNT1, ATF7IP, KCNQ3, MTARC2, UCK1, WIPF3, NSG2, RAB17, DUSP6, SMIM26, ZNF292, TIMM22, ADRA2B, CLEC4C, BTBD19, AKR1C3, USP49,
CD70, ACER2, CLEC4G, GARIN5B, LGALS12, IFIT5, LCN8, ZNF70, FBXL18, DHDDS, TNFRSF9, ZNF557, SERINC3, CILP, TRIM13, FAM156A, TCIRG1, SLC25A21, SNRNP200, SHISA2, GRK7, TPRA1, SLC6A2, ACSM1, NHP2,
CYB561, DPEP2NB, LONP1, TMT1B, LCN12, SART1, EPB41L3, ZNF805, UBXN11, ACTR1A, ZNF444, ARHGAP32, TMC2, STK24, PPP4R2, SH2B3, PLCXD1, ERAP2, ZBTB4, POLR2A, NRG2, TACO1, CCDC28B, PLA2G1B, MAX,
ADNP2, RTL10, WNT8A, RAB1A, SCAF11, NAGLU, UBE2L6, AS3MT, SSR2, KMT2E, UVRAG, FOXO3B, DKC1, SH3BGRL3, IGF2R, H2AC19, YRDC, NFKBIB, DHX30, ZNF544, NRF1, SLC46A1, KCTD15, TNK2, FNDC5,
SRARP, KCNH2, RIPK2, SPNS1, KCNQ2, NDUFB3, FABP6, CRISPLD2, UST, FOXK2, MARCHF1, RGN, CATSPERG, GLI1, ANKLE1, EXOC3L2, TH, RANBP3, TIMM8A, ZNF780A, C1RL, CEACAM6, DNAH12, FAM25G, SRFBP1,
PADI3, NALCN, MKNK2, ZNF768, GON7, ZYG11B, QTRT1, WDR70, REEP2, VPS4A, LRCH3, KLK2, TIPE2, PDE7A, SLC7A5, CDH15, PLA2G2A, BEX2, MAJIN, MYOZ1, RPAP3, KLHL27, PRKD2, LRTM1, TRIM40,
LRRC14B, MANEAL, GPT, PRDM12, TFF3, PARP12, CEP89, CFAP157, PPM1M, MLDHR, XPNPEP2, STX18, PLPP6, RBBP8NL, NUP214, TSSK3, IL34, CALCOCO2, B3GALT5, COQ8B, CSPP1, POTEE, GAB3, SPINT2, ZBTB24,
SMIM40, RGL2, CTSZ, PIGV, APLP1, FAM236C, ZSCAN25, SNAI3, APAF1, IKBIP, PCF11, CYP2F1, C1QL4, CLDN15, ERCC2, PRICKLE1, KCTD13, MMP12, CALM2, POLR2M, VWA5B1, RPL36, NRDE2, C1QA, UBAC1,
JMJD8, GALK1, SERHL2, ALOX15, PAEP, FEM1C, KRT77, PDCD2L, VPS51, CATSPERH, ARL6IP6, ASCL1, HDGF, ARL14EP, PPM1J, PDK3, CDT1, CD151, PPP1R3F, MRPL37, SOD2, ZG16B, RUVBL1, DCAF12, SLC46A2,
LRRC75B, SV2B, PAGE1, ZNF620, ZNF619, RBM6, HGFAC, DAGLB, KDELR2, HLA-DQA1, URGCP-MRPS24, OSBP, MEGF11, CFAP97, RBM14-RBM4, EEF2K, CMC1, ORAI2, TOP2A, POLDIP2, VMA12, ZFYVE1, CGREF1, FAM240A, FAM240C,
ZNF569, FRG1, MARCHF2, HBP1, KRTAP9-4, CCNE1, CDHR5, NBPF15, PRSS53, POLDIP3, IRAG1, STIP1, CLCNKA, ETV6, TTR, SEZ6L2, FCGRT, KCNJ10, MPND, ALOX5, PKN2, ZNF592, MCM8, SLC25A33, A4GALT,
CYB5R3, CCDC87, CCS, DNAAF5, SNX18, DOK3, HSPBP1, PRSS56, PLPPR1, CRYBB1, EXOSC4, GLTPD2, ATP6V1G2, PSMC5, SPAM1, SDCBP2, RNF141, TCIM, TSPOAP1, ZNF41, SFTPA2, CTSB, SPATA31H1, MUC2, MOB3A,
ACOT11, CHST9, PRSS21, GIPC3, NUDT21, F2RL3, ZNF467, DIABLO, TOR1B, ZNF511, OBSL1, INTS6, AK1, KIAA0232, HDDC3, CACNB4, ISG15, MED28, ZFP91, LPXN, TMEM143, MARCHF9, ENO4, IZUMO4, SIRPB1,
NKX1-2, RASSF2, MORC3, ADH7, SLC49A3, CDK11B, CRX, SAR1A, ABRA, SPDYE21, TTLL1, KRTAP10-7, SEMA6B, MARCHF10, PHGR1, MZB1, THSD7A, EXOC2, SFTPC, GOLPH3, PPP2R2D, KCNC3, RNF4, PRNP, TIRAP,
MISP3, CYP27B1, MAL2, MMAB, SYCP1, CTIF, IRS2, BCAS4, AK7, NAA10, KDM2A, OTOA, MSRB3, ARHGAP6, OR2V1, AGBL4, ELAVL4, SLC5A11, FANCD2OS, TRIM65, NCOA3, HSPB1, SF3A3, CCL19, ATG4D,
CCDC183, PLA2G4D, ACTG1, ATAT1, ZFHX2, ADISSP, PPP6R2, TMC8, DLX4, MRPL54, AP3B2, PPIF, COL6A2, DLL1, SPPL3, MAN2C1, FSCN3, GIPR, CHD4, FAM169A, GPR146, SPAG9, ZCCHC12, DNAJB11, PDZRN3,
MAMSTR, VHLL, COX6A2, NKAIN3, GHRHR, IL31, DOK7, UCP1, ZNF784, DEFB123, GALR2, LRRC26, SPATA3, ADGRF1, ZBED8L, SP140L, TNNT3, PIK3R5, MAN1A2, AOC1, FCN1, OXT, MAGEA9B, IFT140, SPDYE5,
GABRB3, CNTRL, L1CAM, DBF4, MOB1B, VAMP7, CCNQ, ORC4, RPL27, ENPP7, LDLR, CDK4, SOAT1, DDX23, DPF2, TMEM50B, VN1R4, ARHGAP36, KMT2D, MAGEB3, ZNF257, AGTRAP, ZNF395, DDX60L, RGS2,
CPNE7, PXK, TGFBRAP1, IL17RC, IRX2, ADRB2, COLEC11, TNFRSF10A, ALKBH5, LIG4, ABHD13, FGF23, HDAC7, CLN5, GALNT2, INTS12, PDGFRA, KLHL7, RILPL2, ASIC3, MYRF, SEMA7A, ARAP2, ZSCAN10, DNAI3,
ARHGEF39, ZNF624, DPPA4, VRTN, ABCD4, CHRNA5, HSPA13, FTSJ3, FSD1, PARP14, SLC13A5, ETV4, CADPS2, NMD3, ERLN, SYTL1, PLVAP, KLHL1, PRKCZ, ZNF485, LEPROT, ATXN10, FKBP1A, RCL1, CARMIL2

Gene set: ZBTB6
zinc finger and BTB domain containing 6.  (NCBI Entrez Gene Database, 10773)
Link: https://ncbi.nlm.nih.gov/gene/10773
